# Van den Ende-Gupta syndrome

Organism: Rattus norvegicus
Source: Rat Genome Database disease ontology annotations
Evidence codes: ISO sequence orthology

A syndrome characterized by severe contractual arachnodactyly, distinctive facial features, blepharophimosis, and absence of neurological involvement that has material basis in homozygous or compound heterozygous mutation in the SCARF2 gene on chromosome 22q11.21.

Genes annotated directly (1):
- Scarf2 (scavenger receptor class F, member 2): ISO from CTD; ISO from OMIM; ISO from ClinVar PMID:25741868

Identifier: DOID:0111699
Synonyms: blepharophimosis, arachnodactyly, and congenital contractures; Marden Walker Like Syndrome; Marden-Walker-like syndrome without psychmotor retardation; Marden Walker like syndrome without psychomotor retardation; SCARF2-RELATED CONDITION; VDEGS
Parent terms: is a autosomal recessive disease; is a blepharophimosis; is a syndrome; is a Arachnodactyly; is a Contracture; is a Multiple Abnormalities
